Gene list: Other interleukin signaling
Species: Homo sapiens
Database: Harmonizome dataset Reactome Pathways 2024
Link: https://reactome.org/PathwayBrowser/#/R-HSA-449836
Set type: pathway
Association: protein-pathway associations from curated pathways
Measurement: association by literature curation

Genes (24):
- CASP3 (caspase 3)
- CD4 (CD4 molecule)
- CSF1 (colony stimulating factor 1)
- CSF1R (colony stimulating factor 1 receptor)
- CSF3 (colony stimulating factor 3)
- CSF3R (colony stimulating factor 3 receptor)
- IFNL1 (interferon lambda 1)
- IFNLR1 (interferon lambda receptor 1)
- IL10RB (interleukin 10 receptor subunit beta)
- IL16 (interleukin 16)
- IL32 (interleukin 32)
- IL34 (interleukin 34)
- JAK1 (Janus kinase 1)
- PRTN3 (proteinase 3)
- PTPRZ1 (protein tyrosine phosphatase receptor type Z1)
- SDC1 (syndecan 1)
- SNAP25 (synaptosome associated protein 25)
- STX1A (syntaxin 1A)
- STX3 (syntaxin 3)
- STX4 (syntaxin 4)
- STXBP2 (syntaxin binding protein 2)
- TXLNA (taxilin alpha)
- TYK2 (tyrosine kinase 2)
- VAMP2 (vesicle associated membrane protein 2)
